# gad-1

Organism: Caenorhabditis elegans
Source: WormEnrichr library PPI Hubs BioGRID 2018
Set type: interaction partners of the named gene

Genes (12):
zfp-3, Y66D12A.16, F54D10.7, nhr-111, F52C6.3, vps-39, memi-3, rnf-1, nova-1, spe-44, cyc-2.1, dlat-1
